Organism: Homo sapiens
Source: DSigDB
Evidence: PubChem bioassay activity

Targets (6):
- AHR (aryl hydrocarbon receptor): Potency 4.8558 uM; AhR Potency (uM) 7.40614 uM; Potency 14.1254 uM
- VDR (vitamin D receptor): Potency 48.9662 uM
- NR3C1 (nuclear receptor subfamily 3 group C member 1): Potency 44.6684 uM
- AR (androgen receptor): Potency 9.6885 uM
- NFE2L2 (NFE2 like bZIP transcription factor 2): Ratio Potency (uM) 2.6278 uM; Potency 7.6959 uM
- CYP19A1 (cytochrome P450 family 19 subfamily A member 1): Potency 9.6885 uM

Compound: 1,4-Dihydroxy-2-naphthoic acid
